# metaphyseal cupping

Organism: Homo sapiens
Source: Harmonizome dataset HPO Gene-Disease Associations
Set type: phenotype
Association: gene-phenotype associations by mapping disease genes to disease phenotypes
Measurement: association by data aggregation

Metaphyseal cupping refers to an inward bulging of the metaphyseal profile giving the metaphysis a cup-like appearance. (Human Phenotype Ontology, HP_0003021)

Genes (10):
- ALPL (alkaline phosphatase, biomineralization associated)
- COL10A1 (collagen type X alpha 1 chain)
- COL2A1 (collagen type II alpha 1 chain)
- HDAC6 (histone deacetylase 6)
- INPPL1 (inositol polyphosphate phosphatase like 1)
- LBR (lamin B receptor)
- MMP13 (matrix metallopeptidase 13)
- PCYT1A (phosphate cytidylyltransferase 1A, choline)
- PTH1R (parathyroid hormone 1 receptor)
- RMRP (RNA component of mitochondrial RNA processing endoribonuclease)

Link: http://compbio.charite.de/hpoweb/showterm?id=HP:0003021
